# digoxin

Organism: Homo sapiens
Source: DrugCentral

Targets (11):
- ATP1A2 (ATPase Na+/K+ transporting subunit alpha 2): inhibitor; mechanism of action; pIC50 6.4; transporter
- ATP1B1 (ATPase Na+/K+ transporting subunit beta 1): inhibitor; mechanism of action; pIC50 6.4; transporter
- RORC (RAR related orphan receptor C): pIC50 5.7; nuclear hormone receptor
- ATP1A1 (ATPase Na+/K+ transporting subunit alpha 1): inhibitor; mechanism of action; pIC50 6.4; transporter
- STAT3 (signal transducer and activator of transcription 3): pIC50 5.73; transcription factor
- ATP1B3 (ATPase Na+/K+ transporting subunit beta 3): inhibitor; mechanism of action; pIC50 6.4; transporter
- ATP1A4 (ATPase Na+/K+ transporting subunit alpha 4): inhibitor; mechanism of action; pIC50 6.4; transporter
- ATP1A3 (ATPase Na+/K+ transporting subunit alpha 3): inhibitor; mechanism of action; pIC50 6.4; transporter
- ATP1B2 (ATPase Na+/K+ transporting subunit beta 2): inhibitor; mechanism of action; pIC50 6.4; transporter
- KCNH2 (potassium voltage-gated channel subfamily H member 2): pIC50 4.136; ion channel
- FXYD2 (FXYD domain containing ion transport regulator 2): inhibitor; mechanism of action; pIC50 6.4; transporter
